Hyperthyroxinemia
Homo sapiens, Harmonizome dataset DISEASES Text-mining Gene-Disease Association Evidence Scores 2025

Set type: disease
Association: gene-disease associations from automated text-mining of biomedical literature
Measurement: association by text-mining

Genes (39):
- SERPINA7 (serpin family A member 7)
- TTR (transthyretin)
- THRB (thyroid hormone receptor beta)
- ALB (albumin)
- SLC16A2 (solute carrier family 16 member 2)
- TG (thyroglobulin)
- TRH (thyrotropin releasing hormone)
- TXNRD2 (thioredoxin reductase 2)
- THRA (thyroid hormone receptor alpha)
- TSHR (thyroid stimulating hormone receptor)
- SLCO1C1 (solute carrier organic anion transporter family member 1C1)
- SHBG (sex hormone binding globulin)
- TPO (thyroid peroxidase)
- SECISBP2 (SECIS binding protein 2)
- TSHB (thyroid stimulating hormone subunit beta)
- CGA (glycoprotein hormones, alpha polypeptide)
- SLC16A10 (solute carrier family 16 member 10)
- NR2C2 (nuclear receptor subfamily 2 group C member 2)
- IYD (iodotyrosine deiodinase)
- DIO2 (iodothyronine deiodinase 2)
- SST (somatostatin)
- PRL (prolactin)
- AFM (afamin)
- FOXE1 (forkhead box E1)
- GNS (glucosamine (N-acetyl)-6-sulfatase)
- ADCY10 (adenylate cyclase 10)
- SLCO3A1 (solute carrier organic anion transporter family member 3A1)
- TRHR (thyrotropin releasing hormone receptor)
- PDE8B (phosphodiesterase 8B)
- POMC (proopiomelanocortin)
- SSTR2 (somatostatin receptor 2)
- THRSP (thyroid hormone responsive)
- DUOXA2 (dual oxidase maturation factor 2)
- GHRH (growth hormone releasing hormone)
- BNC2 (basonuclin zinc finger protein 2)
- SLC5A5 (solute carrier family 5 member 5)
- CTSH (cathepsin H)
- DIO3 (iodothyronine deiodinase 3)
- SLC26A4 (solute carrier family 26 member 4)
